GO term: clathrin coat
Species: Rattus norvegicus
Database: Gene Ontology annotations
Description: A membrane coat found on coated pits and some coated vesicles; consists of polymerized clathrin triskelions, each comprising three clathrin heavy chains and three clathrin light chains, linked to the membrane via one of the AP adaptor complexes.
Identifier: GO:0030118
Synonyms: clathrin cage
Parent terms: is a membrane coat
Child terms with annotated genes: clathrin vesicle coat (33); clathrin adaptor complex (29); clathrin coat of coated pit (19); clathrin complex (8)
Aspect: cellular component
Evidence codes: IC inferred by curator; IDA direct assay; IEA electronic annotation; ISO sequence orthology; TAS traceable author statement

Genes annotated directly (9):
- Ap1b1 (adaptor related protein complex 1 subunit beta 1): part of, IC PMID:8262066; IEA
- Ap2b1 (adaptor related protein complex 2 subunit beta 1): part of, IDA PMID:8262066; IEA
- Clta (clathrin, light chain A): part of, IDA PMID:1490999; IDA PMID:17978091; IEA; ISO
- Cltb (clathrin, light chain B): part of, IDA PMID:1490999; IDA PMID:17978091
- Cltc (clathrin heavy chain): part of, IDA PMID:1490999; IDA PMID:17978091; TAS PMID:3480512; ISO
- Igf2r (insulin-like growth factor 2 receptor): part of, IDA PMID:2971973
- Kcnq5 (potassium voltage-gated channel subfamily Q member 5): part of, ISO
- Pank1 (pantothenate kinase 1): part of, ISO
- Synj1 (synaptojanin 1): part of, IEA

Further genes annotated to more specific terms (44):
Aak1, AC105531.1, Aftph, Ap1g1, Ap1g2, Ap1m1, Ap1m2, Ap1s1, Ap1s2, Ap1s3, Ap2a1, Ap2a2, Ap2m1, Ap2s1, Ap3b1, Ap3m1, Ap3m2, Ap4b1, Ap4m1, Baiap2l2, Btbd8, Clba1, Dab2, Epn1, Epn2,
Epn3, Eps15, Eps15l1, Fcho1, Lrrn3, Mycbpap, Necap1, Necap2, Picalm, Sclt1, Scn10a, Sgip1, Slc18a3, Ston1, Ston2, Synrg, Tbc1d5, Vps33a, Vps41
